# establishment of planar polarity (GO:0001736)

Organism: Drosophila melanogaster
Source: FlyEnrichr library GO Biological Process GeneRIF
Set type: genes linked to the term through PubMed papers that mention both

Genes (12):
dsh, fz, Vang, pk, Galphao, nmo, sca, kermit, ds, ft, Nek2, fw
